ubiquitin-like ligase-substrate adaptor activity
Pseudomonas aeruginosa PAO1, Gene Ontology annotations

The binding activity of a molecule that brings together a ubiquitin-like ligase (including ubiquitin ligase and UFM1 ligase) and its substrate. Usually mediated by F-box BTB/POZ domain proteins.

Identifier: GO:1990756
Synonyms: protein binding, bridging involved in substrate recognition for ubiquitination; ubiquitin ligase substrate adaptor
Parent terms: is a enzyme-substrate adaptor activity
Aspect: molecular function
Evidence codes: IBA biological aspect of ancestor

Genes annotated directly (2):
- algG (alginate-c5-mannuronan-epimerase AlgG): enables, IBA
- nosD (copper-binding periplasmic protein): enables, IBA
